# mmu-miR-103-3p

Organism: Mus musculus
Source: DIANA-TarBase v9

Targets supported by HITS-CLIP (2912):
1110004F10Rik, 1600014C10Rik, 2510039O18Rik, 2810459M11Rik, 5031439G07Rik, 5730455P16Rik, 9930111J21Rik2, A1cf, A630001G21Rik, Aadac, Aak1, Aars1, Aasdhppt, Aass, Abat, Abca1, Abca3, Abcb10, Abcc1, Abcc2, Abcc3, Abcc4, Abcc5, Abcd1, Abce1,
Abcg8, Abhd10, Abhd14b, Abhd15, Abhd16a, Abhd17b, Abhd2, Abhd3, Abl1, Abr, Abtb2, Acaa2, Acacb, Acad11, Acad9, Acadsb, Acadvl, Acap2, Acer2, Ackr5, Aco1, Aco2, Acox1, Acox2, Acp5,
Acsl1, Acsl4, Acsm5, Actb, Actn1, Actn4, Actr2, Actr3, Acvr2a, Acvr2b, Adam10, Adam17, Adam1a, Adam4, Adam8, Adam9, Adap1, Adap2, Adck1, Adck2, Adck5, Adcy3, Adcy6, Adcy7, Add3,
Adgre1, Adgre5, Adgrf5, Adgrl2, Adh1, Adh4, Adh5, Adipor1, Adk, Adnp, Ado, Adora1, Adsl, Adtrp, Aebp2, Aff1, Aff4, Afg3l1, Afg3l2, Afm, Aftph, Agap1, Agfg1, Agl, Agmat,
Ago1, Ago2, Agpat1, Agpat2, Agps, Agt, Ahctf1, Ahcyl1, Ahnak, Ahsg, Ak2, Ak4, Akap10, Akap11, Akap13, Akap8l, Akirin1, Akr1a1, Akr1c6, Akr1d1, Akt3, Aktip, Alas1, Alas2, Alb,
Aldh16a1, Aldh1a1, Aldh1l1, Aldh2, Aldh3a2, Aldh4a1, Aldh6a1, Aldh7a1, Aldh9a1, Aldob, Alg8, Alkbh5, Als2cl, Alyref2, Amacr, Ambp, Ambra1, Amdhd1, Amer1, Amfr, Amot, Amotl2, Amt, Anapc1, Anapc5,
Angptl4, Angptl8, Ankfy1, Ankhd1, Ankib1, Ankle2, Ankrd11, Ankrd13b, Ankrd17, Ankrd27, Ankrd28, Ankrd40, Ankrd52, Anp32e, Anxa1, Anxa5, Aopep, Aox1, Aox3, Ap1g1, Ap1m1, Ap1s2, Ap2a2, Ap2b1, Ap3b1,
Ap3d1, Ap3m1, Apbb1ip, Apc, Aplp2, Apmap, Apoa4, Apoa5, Apob, Apoe, Apof, Apoh, Apon, App, Appl1, Aqp11, Aqp8, Aqp9, Arap1, Arel1, Arf3, Arf4, Arf5, Arfgef2, Arhgap1,
Arhgap11a, Arhgap30, Arhgap5, Arhgdia, Arhgef10l, Arhgef11, Arhgef7, Arid1a, Arid1b, Arid2, Arid5b, Arih1, Arl4a, Arl4c, Arl5b, Arl6ip1, Arl8a, Arl8b, Armc8, Armcx4, Armh3, Arpc1b, Arpc2, Arrb1, Arvcf,
Asb13, Asb7, Ascc3, Asgr1, Ash1l, Asl, Asxl1, Atad1, Atad2b, Ate1, Atf1, Atf2, Atf3, Atf4, Atf6, Atf7, Atg101, Atg16l1, Atg2b, Atg4c, Atl2, Atl3, Atosa, Atp11a, Atp11c,
Atp13a3, Atp1a1, Atp1b1, Atp2b4, Atp2c1, Atp5f1b, Atp5f1c, Atp6ap1, Atp6v1b2, Atp6v1c1, Atp6v1e1, Atp6v1h, Atp7a, Atp7b, Atp9b, Atrn, Atrx, Atxn10, Atxn1l, Atxn2, Atxn2l, Atxn3, Atxn7l1, Atxn7l3b, AU022252,
Avl9, Azin1, B230219D22Rik, B3galnt2, B3galt1, B4galt1, B4galt7, Bace1, Bach2, Bag6, Bahd1, Baiap2, Bak1, Bambi, Basp1, Baz2a, Bbc3, Bbip1, Bbox1, Bbs10, Bbx, BC031181, Bcap29, Bcar3, Bckdha,
Bcl2l11, Bcl6, Bclaf1, Bdp1, Bend5, Bet1, Bhlhe41, Bicra, Birc6, Blcap, Blmh, Bltp1, Bltp2, Bltp3b, Bmf, Bms1, Bod1l, Bphl, Brap, Brd1, Brd10, Brd2, Brd3, Brd4, Bri3bp,
Brms1, Brpf1, Brpf3, Bscl2, Btaf1, Btbd1, Btg2, C1galt1, C1galt1c1, C1qb, C2cd3, C3, C4b, C4bp, C8a, C9, C9orf72, Ca14, Ca3, Cabin1, Cables2, Cacul1, Cadm1, Calm2, Calm3,
Calr, Camk1d, Camk2n1, Camkk2, Camsap1, Camsap2, Camsap3, Cand1, Canx, Caprin1, Capza2, Capzb, Card19, Carm1, Carmil1, Casc3, Casp8ap2, Casp9, Cavin2, Cbfb, Cbl, Cbll1, Cbs, Cbx4, Cbx5,
Ccbe1, Ccdc117, Ccdc47, Ccdc50, Ccdc88a, Ccl6, Ccl7, Ccl9, Ccm2, Ccna2, Ccnb1, Ccnd1, Ccnd2, Ccnl2, Ccnt1, Ccnt2, Ccpg1, Ccr5, Ccs, Cct2, Cct3, Cct4, Cct5, Cct6b, Cct7,
Cct8, Cd14, Cd2ap, Cd302, Cd33, Cd37, Cd44, Cd47, Cd59a, Cd72, Cd82, Cd84, Cd93, Cdc25a, Cdc27, Cdc37, Cdc37l1, Cdc42, Cdc42ep3, Cdc50a, Cdh2, Cdh5, Cdip1, Cdk1, Cdk12,
Cdk13, Cdk17, Cdk5r1, Cdk8, Cdk9, Cdkl5, Cdkn1b, Cdkn2c, Cdo1, Cds1, Celf1, Celf2, Cemip2, Cenpb, Cenpo, Cep135, Cep170, Cep170b, Cep192, Cep295, Cep350, Cep85l, Cerk, Cers6, Cert1,
Ces1b, Ces1c, Ces1d, Ces2a, Ces3a, Cfhr2, Cfl1, Cfl2, Cflar, Cfp, Cgnl1, Ch25h, Chaf1a, Champ1, Chd1, Chd2, Chd3, Chd4, Chd6, Chd7, Chd8, Chd9, Chic2, Chmp1a, Chmp1b,
Chmp1b2, Chmp2a, Chmp7, Chst13, Chtf8, Chuk, Ciao2a, Cic, Cited2, Ckap4, Ckap5, Clasp2, Cldn1, Cldn12, Cldn2, Clec12a, Clec2d, Clec4a1, Clec4g, Clic1, Clip1, Cln3, Clock, Clptm1l, Clpx,
Cltc, Cluh, Cmklr1, Cmtm6, Cndp2, Cnih4, Cnnm3, Cnot1, Cnot11, Cnot4, Cnot7, Cnppd1, Cnpy3, Cnr2, Cntrl, Coa5, Coasy, Cobll1, Cog1, Cog3, Cog5, Cog7, Col17a1, Col18a1, Col6a6,
Copa, Copb2, Copg1, Copg2, Cops6, Cops7a, Cops7b, Coq10a, Coq10b, Coq3, Coq8a, Coro1a, Coro1c, Cox14, Cox4i1, Cox5a, Cox7b, Cox8a, Cp, Cpb2, Cpd, Cpeb2, Cpeb3, Cpeb4, Cped1,
Cpn1, Cpne3, Cpox, Cps1, Cpsf1, Cpsf3, Cpsf6, Cpsf7, Cpt1a, Cpt2, Creb1, Creb3l2, Creb5, Crebbp, Crebl2, Crebrf, Crebzf, Creg1, Creld1, Crem, Crip2, Crk, Crls1, Crnkl1, Crot,
Crp, Cry1, Cry2, Cryab, Cse1l, Csf1r, Csk, Csnk1a1, Csnk1d, Csnk1e, Csnk1g3, Csnk2a2, Cspg5, Cstf2, Cstf2t, Cstf3, Ctcf, Cth, Ctif, Ctnna1, Ctnnb1, Ctnnd1, Ctns, Ctsb, Ctsd,
Ctss, Ctsz, Cttnbp2nl, Cul1, Cul2, Cux1, Cwc15, Cxadr, Cxcl10, Cxcl12, Cxcr4, Cyb5b, Cyb5r3, Cybb, Cyc1, Cyfip1, Cyp1a2, Cyp26b1, Cyp27a1, Cyp2b10, Cyp2c29, Cyp2c50, Cyp2c68, Cyp2c70, Cyp2d10,
Cyp2j5, Cyp3a11, Cyp3a13, Cyp3a25, Cyp4a12a, Cyp4a14, Cyp4b1, Cyp4f13, Cyp4f14, Cyp4f15, Cyp4v3, Cyp7a1, Cysltr1, D2hgdh, D5Ertd579e, Daam1, Dab2, Dab2ip, Dap, Dapk1, Dazap2, Dbi, Dbp, Dbt, Dcaf12,
Dcaf13, Dcaf17, Dcaf7, Dcaf8, Dcakd, Dcbld1, Dcn, Dcp2, Dcps, Dctn1, Dctn2, Dcun1d3, Dcxr, Ddhd1, Ddost, Ddx10, Ddx21, Ddx24, Ddx39a, Ddx39b, Ddx3x, Ddx47, Ddx5, Ddx60, Decr2,
Dedd, Dennd10, Dennd11, Dennd1b, Dennd5a, Dennd6a, Denr, Desi2, Dgat1, Dgkh, Dglucy, Dhcr24, Dhrs1, Dhrs3, Dhrs4, Dhrs7l, Dhx15, Dhx16, Dhx32, Dhx33, Dhx36, Dhx9, Diaph1, Dicer1, Dip2a,
Dip2b, Dipk1a, Dipk2a, Dis3l, Disp1, Dlc1, Dld, Dlg1, Dll1, Dll4, Dmac2, Dmgdh, Dmtf1, Dmxl1, Dmxl2, Dnaaf5, Dnaaf9, Dnajb14, Dnajc10, Dnajc13, Dnajc3, Dnajc5, Dnase2a, Dnm1l, Dnm2,
Dnmt1, Dock10, Dock11, Dock2, Dock4, Dock7, Dock8, Dot1l, Dpagt1, Dpp4, Dpp8, Dpp9, Dpy19l1, Dpy19l3, Dpy19l4, Dpyd, Dpys, Dram2, Drg1, Dsc2, Dsel, Dsg2, Dsp, Dus1l, Dus4l,
Dusp11, Dusp16, Dusp22, Dusp3, Dusp4, Dusp6, Dvl1, Dym, Dync1h1, Dync1i2, Dync1li2, Dynll2, Dynlt3, Dyrk1a, Dyrk2, Dysf, E2f4, E2f8, E4f1, Ebp, Ech1, Echdc3, Eci1, Eci2, Ecm1,
Edem1, Edem3, Edrf1, Eea1, Eef1a1, Eef2, Eeig1, Efcab14, Efnb1, Efr3a, Efr3b, Egfr, Egln2, Ehd3, Ehhadh, Eid1, Eif2ak1, Eif2b1, Eif2s1, Eif2s3y, Eif3a, Eif3c, Eif3f, Eif4e, Eif4ebp2,
Eif4g1, Eif4g2, Eif5, Eif6, Elac1, Elf2, Elf4, Ell, Ell2, Elmo1, Eloc, Elovl3, Elovl6, Elp5, Emc10, Emilin2, Eml5, Emp1, Enc1, Eng, Enpp2, Ensa, Entpd1, Entpd7, Ep300,
Ep400, Epas1, Epb41, Epg5, Eprs1, Erap1, Erbb3, Erbin, Erc1, Ercc2, Ercc6, Ergic2, Erlec1, Erlin2, Errfi1, Esf1, Esrp2, Esrra, Esyt1, Etfa, Etfdh, Etnk1, Etnk2, Etnppl, Ets1,
Ets2, Etv3, Etv6, Eva1a, Evi5, Evi5l, Exd2, Exoc2, Exoc4, Exoc8, Exosc10, Exosc9, Exph5, Ext2, F13a1, F5, F9, Faap24, Fads1, Faf2, Fah, Fam111a, Fam114a1, Fam114a2, Fam117b,
Fam120a, Fam120b, Fam124a, Fam13a, Fam149a, Fam168b, Fam199x, Fam20b, Fam222b, Fam241a, Fam25a, Fam53c, Fam76b, Fam8a1, Fam91a1, Fam98a, Fam98c, Fancm, Farsb, Fasn, Fastk, Fastkd3, Fbp1, Fbrs, Fbxl5,
Fbxo21, Fbxo3, Fbxo30, Fbxo42, Fbxo45, Fbxo7, Fbxo8, Fbxw8, Fcgr2b, Fcho2, Fchsd2, Fdx1, Fdxr, Fem1c, Fermt2, Fetub, Fga, Fgb, Fgd4, Fgd6, Fgf1, Fh1, Fhip1a, Fhip2a, Fhip2b,
Fibp, Fis1, Fitm1, Fli1, Flna, Flnb, Flot2, Flt1, Flt4, Flvcr2, Fmn1, Fmnl1, Fmnl3, Fmo4, Fmo5, Fmr1, Fn1, Fnbp1, Fnbp1l, Fndc3a, Fndc3b, Fnip1, Fnip2, Focad, Fosl2,
Foxk2, Foxo1, Foxo3, Foxq1, Fpgt, Frmd4b, Frrs1, Frs2, Ftcd, Ftsj1, Fubp1, Furin, Fus, Fxr1, Fyco1, Fzd5, G3bp1, G6pc1, G6pdx, Gab3, Gabpa, Gadd45gip1, Gak, Galk2, Galnt1,
Gan, Gapvd1, Garem1, Garre1, Gart, Gas2l3, Gas6, Gas7, Gata4, Gata6, Gatad2a, Gatb, Gatc, Gatd3a, Gatm, Gbe1, Gbf1, Gbp8, Gc, Gcc2, Gcdh, Gcgr, Gck, Gclc, Gclm,
Gcn1, Gcsh, Gdi2, Gfpt1, Gfra1, Gga3, Ggcx, Ggta1, Ghitm, Gigyf2, Gimap9, Gjb1, Gk, Gldc, Glo1, Glod4, Gls2, Glud1, Glyctk, Glyr1, Gm20547, Gm43738, Gm49339, Gm49368, Gmppa,
Gmps, Gna12, Gna13, Gnai2, Gnaq, Gnas, Gnb1, Gnb2, Gne, Gnpat, Gnptab, Golph3, Got1, Gpaa1, Gpam, Gpat4, Gpbp1, Gpcpd1, Gphn, Gpnmb, Gpr137b, Gpr146, Gpr180, Gpr65, Gpr85,
Gprc5c, Gprin3, Gpt, Gpx1, Gramd1a, Gramd2b, Grb2, Grcc10, Grem2, Grn, Grpel1, Gse1, Gsk3b, Gsn, Gspt1, Gsr, Gss, Gstk1, Gstp1, Gtf2b, Gtf2h3, Gtf3c1, Gtf3c2, Gtf3c3, Gucd1,
Gucy1b1, Gxylt1, Gys2, Gzmb, H1f1, H2-D1, H2-Q10, H2-Q4, H2az2, H2bc4, H4c8, H6pd, Habp2, Habp4, Hacd3, Hacl1, Hadha, Hagh, Hal, Hao1, Hapstr1, Hars1, Hbegf, Hbp1, Hbs1l,
Hc, Hcfc1, Hdac3, Hdac4, Hdac9, Hdlbp, Heatr5a, Heatr6, Hebp1, Heca, Hectd1, Hectd3, Hectd4, Helz2, Herc1, Herc2, Herc3, Herpud1, Hes6, Hexim1, Hgf, Hgs, Hhex, Hibadh, Hibch,
Hif1an, Hikeshi, Hint1, Hipk1, Hipk3, Hlcs, Hmbox1, Hmbs, Hmcn1, Hmga2, Hmgcl, Hmgcs1, Hmgcs2, Hmgxb3, Hnf4a, Hnrnpa2b1, Hnrnpd, Hnrnpdl, Hnrnpk, Hnrnpl, Hnrnpll, Hnrnpu, Hnrnpul2, Homer1, Hook3,
Hp1bp3, Hpcal1, Hpd, Hpn, Hps3, Hps4, Hpx, Hs3st3b1, Hs6st1, Hsd17b12, Hsd17b13, Hsd17b4, Hsd17b7, Hsd3b7, Hsf1, Hsf2, Hsp90aa1, Hsp90ab1, Hsp90b1, Hspa4, Hspa4l, Hspa5, Hspa8, Hspa9, Hspb8,
Hspbp1, Hspd1, Hspe1, Htatip2, Htt, Huwe1, Hycc1, Hyou1, Iars2, Icos, Id2, Idh1, Idh3b, Idh3g, Idnk, Ido2, Iffo2, Ifitm3, Ifrd1, Ifrd2, Ift172, Igdcc4, Igf1, Igf2r, Igfbp1,
Igfbp2, Igsf8, Iigp1, Iigp1c, Ikbkg, Ikzf1, Il10ra, Il10rb, Il1r1, Il21r, Il6ra, Il6st, Ilf2, Impa1, Ing4, Inhca, Ino80d, Inpp4a, Inpp5b, Insig1, Insig2, Insr, Ints1, Ints10, Ints4,
Ints6, Ints6l, Ipmk, Ipo4, Ipo5, Ipo7, Ipo8, Ipp, Ippk, Iqgap1, Iqgap2, Iqgap3, Iqsec1, Iqsec2, Irak2, Ireb2, Irf2, Irf2bp2, Irgm2, Irgq, Irs2, Isg20l2, Ist1, Itfg1, Itga4,
Itga5, Itga6, Itgam, Itgb1, Itih1, Itih4, Itm2b, Itpr1, Itsn1, Itsn2, Ivd, Ivns1abp, Iyd, Jade1, Jade2, Jak1, Jak2, Jam2, Jarid2, Jazf1, Jmjd1c, Jup, Kansl3, Kash5, Kat14,
Kat2b, Kat6a, Kbtbd7, Kcmf1, Kcnk13, Kcnn4, Kctd12, Kctd15, Kctd20, Kctd5, Kctd9, Kdm2a, Kdm3a, Kdm5a, Kdm6a, Kdm7a, Kdr, Khsrp, Kidins220, Kif1b, Kif23, Kif26b, Kif3b, Kif5b, Kitl,
Klc1, Klc4, Klf15, Klf3, Klf4, Klf6, Klf7, Klhdc10, Klhdc3, Klhl15, Klhl2, Klhl20, Klhl3, Klhl42, Kmo, Kmt2a, Kmt2b, Kmt2c, Kmt2d, Kmt2e, Kmt5b, Kpna1, Kpna3, Kpna4, Kpnb1,
Kras, Ktn1, Kyat1, Kyat3, Lactb2, Lama3, Lamp2, Laptm4a, Laptm5, Larp1, Larp4, Larp4b, Lars1, Lasp1, Lat2, Lats1, Lbr, Lcor, Lcorl, Lcp1, Lcp2, Ldha, Ldlrap1, Leprotl1, Lgals3,
Lgals3bp, Lgals9, Lgmn, Lhfpl2, Lif, Lifr, Lilrb4b, Lima1, Lims2, Lin7c, Lin9, Lipa, Lipc, Litaf, Lman2, Lmbr1l, Lmbrd2, Lmnb1, Lmtk2, Lnpep, Lpar6, Lpcat2, Lpcat3, Lpin1, Lpin2,
Lpl, Lrp1, Lrp12, Lrp6, Lrpprc, Lrrc25, Lrrc32, Lrrc41, Lrrc47, Lrrc58, Lsm14a, Lsr, Ltn1, Luc7l2, Luzp1, Ly6e, Lypla1, Lyst, M6pr, Macf1, Macir, Macroh2a1, Madd, Maea, Maf,
Maf1, Mafb, Maip1, Mal2, Man1a, Man1a2, Man2a1, Man2b1, Manea, Manf, Maob, Map2k2, Map2k4, Map2k5, Map3k1, Map3k11, Map3k2, Map4k3, Map4k4, Map7, Mapk14, Mapk3, Mapk9, Mapkap1, Mapkapk2,
Mapkapk3, Marchf6, Marcksl1, Marf1, Mars1, Masp1, Mast2, Mast3, Mat1a, Mat2a, Mat2b, Matr3, Max, Maz, Mbd1, Mbnl1, Mbnl2, Mbtps1, Mbtps2, Mccc2, Mcl1, Mcm3ap, Mcm4, Mcm5, Mcm6,
Mcm7, Mcmbp, Mctp1, Mdfic, Mdh1, Mdm2, Mdm4, Me1, Med1, Med12, Med13, Med13l, Med15, Med16, Med19, Med24, Med26, Med8, Mef2c, Mef2d, Meis2, Met, Metrnl, Mettl22, Mettl9,
Mex3c, Mfhas1, Mfsd1, Mfsd2a, Mga, Mgam, Mgat4a, Mgat4b, Mgat5, Mgll, Mia3, Mib1, Micall1, Micu1, Mid1ip1, Mier2, Miga1, Miga2, Miip, Mindy1, Minpp1, Mkln1, Mknk1, Mlec, Mlf2,
Mlxipl, Mmaa, Mmachc, Mmadhc, Mmd, Mmp14, Mmp19, Mmp24os1, Mms19, Mms22l, Mmut, Mob3b, Mocs1, Mon2, Morc2a, Morf4l2, Mospd2, Mospd3, Mpc2, Mpst, Mpv17, Mroh1, Mrpl1, Mrpl13, Mrpl15,
Mrpl37, Mrps18b, Mrps24, Mrtfa, Mrtfb, Msh2, Msh5, Msl1, Msl2, Msl3, Msn, Msr1, Mt1, Mtarc1, Mtch2, Mtcl2, Mtdh, Mthfd1, Mtmr10, Mtmr3, Mtmr4, Mtmr9, Mtor, Mtpn, Mtrex,
Mtss1, Mttp, Mtus1, Mtx2, Mug1, Mug2, Mup1, Mup10, Mup11, Mup12, Mup14, Mup17, Mup18, Mup22, Mup7, Mup8, Mvk, Mvp, Myadm, Mybbp1a, Mybl1, Mycbp2, Myef2, Myg1, Myh9,
Mylk, Myo10, Myo18a, Myo1b, Myo1c, Myo1e, Myo1f, Myo5a, Myo6, Myo7a, Myo9b, Myof, Myrf, N4bp1, N4bp2l1, Naa25, Naa35, Naa38, Naa80, Nab1, Nab2, Naca, Nacc1, Nadsyn1, Nags,
Nampt, Nanos1, Nap1l4, Napa, Nars1, Nat8f1, Nav1, Nbas, Nbeal1, Nbr1, Ncaph2, Ncbp3, Ncdn, Nceh1, Ncf1, Nck1, Nckap1, Nckap1l, Ncoa2, Ncoa3, Ncoa6, Ncor1, Ncor2, Ndfip2, Ndrg2,
Ndrg3, Ndst1, Ndst2, Ndufa8, Ndufa9, Ndufc2, Necap1, Nectin1, Nelfa, Nelfb, Neo1, Neurl3, Nf1, Nf2, Nfat5, Nfatc1, Nfatc2, Nfatc3, Nfib, Nfs1, Nfu1, Nfya, Ngef, Nhlrc2, Niban2,
Nif3l1, Nin, Nipbl, Nisch, Nktr, Nln, Nlrp1b, Nlrp3, Nmt2, Nnmt, Noct, Nol11, Nol4l, Nop14, Nop56, Nos3, Notch1, Notch2, Npat, Npc1, Npc2, Npepps, Npr1, Nptn, Nqo1,
Nr0b2, Nr1i2, Nr3c1, Nr6a1, Nras, Nrbp1, Nrdc, Nrip1, Nrp2, Nsd1, Nsd2, Nsmce2, Nsun2, Nsun3, Nsun4, Nt5c2, Nt5dc2, Ntn1, Nucb1, Nucleolin, Nudcd1, Nudcd3, Nudt3, Nudt4, Nufip1,
Nufip2, Numb, Nup153, Nup205, Nup50, Nup58, Nup62, Nup98, Nxt2, Oas3, Oat, Ociad1, Ocln, Oga, Ogdh, Ogt, Olfml3, Opa3, Oplah, Orc3, Ormdl2, Osbpl1a, Osbpl8, Osbpl9, Osgin1,
Otc, Otud1, Otud4, Oxa1l, Oxnad1, Oxr1, P2rx4, P4ha2, Pabir1, Pabpc1, Pacsin3, Pafah1b1, Pafah1b2, Pag1, Pah, Paics, Paip1, Pak1, Pak2, Palld, Pals2, Pam, Pank1, Pank3, Papola,
Paqr3, Paqr7, Paqr9, Parp14, Parp16, Parva, Patz1, Pbx2, Pbxip1, Pcbp1, Pcbp2, Pccb, Pcdh1, Pcdh7, Pcdhga12, Pcf11, Pcid2, Pck1, Pcna, Pcnx1, Pcnx3, Pcsk6, Pcx, Pcyox1, Pcyt2,
Pdcd11, Pdcd4, Pdcd6ip, Pdcd7, Pdcl, Pde1b, Pde3b, Pde4c, Pde4dip, Pde9a, Pdha1, Pdia4, Pdia5, Pdilt, Pdk2, Pdlim1, Pdlim5, Pdp2, Pdpk1, Pdss2, Pdzk1, Peak1, Pecam1, Pecr, Peds1,
Pepd, Per2, Per3, Perp, Pex12, Pex13, Pex16, Pex19, Pex2, Pex5, Pfdn2, Pfkfb1, Pfkl, Pgap1, Pgap4, Pgcka1, Pgd, Pglyrp2, Pgm1, Pgm2, Pgrmc1, Pgrmc2, Pgs1, Phactr4, Phaf1,
Phb2, Phf10, Phf6, Phka1, Phtf2, Phyh, Phykpl, Pi4k2a, Pi4ka, Pi4kb, Picalm, Piezo1, Pigk, Pigr, Pik3ap1, Pik3ca, Pik3cb, Pik3r1, Pikfyve, Pim3, Pink1, Pip4k2b, Pip4p1, Pip5k1a, Pip5k1c,
Pisd, Pitpna, Pitpnb, Pitpnm2, Pja1, Pkd1, Pkdcc, Pkm, Pkn1, Pkn2, Pkp4, Pla2g12b, Pla2g15, Plaa, Plagl2, Plau, Plaur, Plcg1, Plec, Plek, Plekhm1, Plekhm3, Plin2, Plk2, Plk3,
Plpp3, Pltp, Plxnb2, Plxnc1, Plxnd1, Pm20d1, Pmm2, Pmpca, Pmpcb, Pms2, Pnisr, Pnpla6, Pnrc2, Pogz, Pola1, Pole, Polg, Polr2a, Polr2b, Polr2g, Polr2l, Polr3a, Polr3b, Polr3f, Polrmt,
Pomt2, Pot1a, Pou2f1, Ppa1, Ppara, Ppard, Ppfia1, Ppfibp1, Ppib, Ppif, Ppil1, Ppil2, Ppip5k2, Ppl, Ppme1, Ppp1ca, Ppp1cb, Ppp1r12a, Ppp1r12c, Ppp1r21, Ppp1r3e, Ppp1r9a, Ppp2r1a, Ppp2r2d, Ppp2r3a,
Ppp2r5c, Ppp2r5d, Ppp3cb, Ppp4r1, Ppp4r2, Ppp4r3a, Ppp4r3b, Ppp6c, Ppp6r3, Pprc1, Pqbp1, Prcc, Prdm5, Prelid1, Prep, Prex1, Prg4, Prkaca, Prkag2, Prkar1a, Prkar2a, Prkcd, Prkcsh, Prkd3, Prlr,
Prmt2ip, Proc, Prodh, Prodh2, Pros1, Proser1, Proz, Prpf31, Prpf39, Prpf4, Prpf40a, Prpf4b, Prpf8, Prpsap1, Prr14l, Prr3, Prrc1, Prrc2c, Psap, Psd3, Psen2, Psip1, Pskh1, Psma6, Psmb7,
Psmc4, Psmd1, Psmd11, Psmd12, Psmd3, Psmd5, Psmd8, Psme4, Psmf1, Psmg2, Ptbp1, Ptbp2, Ptbp3, Ptch1, Ptchd1, Ptdss1, Pten, Ptger4, Ptgr2, Ptgs2, Ptpa, Ptpra, Ptprb, Ptprc, Ptprd,
Ptpre, Ptprf, Ptprg, Ptprs, Ptrh2, Puf60, Pum1, Pum2, Pura, Purb, Pus3, Pwp1, Pwwp2b, Pxk, Pygb, Pyroxd2, Pzp2, Qars1, Qdpr, Qki, Qsox1, R3hcc1, R3hdm1, Rab10, Rab14,
Rab1b, Rab21, Rab2a, Rab32, Rab35, Rab3gap1, Rab40c, Rab5a, Rab5c, Rab5if, Rab7, Rab8b, Rab9, Rabac1, Rabggta, Rabggtb, Rabl6, Rad17, Rad21, Rad23b, Rad54l2, Raf1, Ralbp1, Ralgapa1, Ralgapa2,
Ralgps2, Ranbp2, Rangap1, Rap1gds1, Rap2c, Rapgef2, Rapgef4, Rapgef5, Rapgef6, Rars1, Rars2, Rasa2, Rasgef1b, Rassf3, Rbbp6, Rbfox2, Rbl2, Rbm14, Rbm15b, Rbm17, Rbm19, Rbm26, Rbm33, Rbm39, Rbm47,
Rbms1, Rbp4, Rbpj, Rbx1, Rc3h2, Rcan1, Rcl1, Rcor1, Rdh16, Rdh16f1, Rdx, Reep3, Reep5, Relch, Rell1, Reln, Reps1, Reps2, Rere, Resf1, Retreg1, Retreg3, Retsat, Rev3l, Rfc1,
Rfk, Rfwd3, Rfx1, Rfx3, Rgn, Rgp1, Rhob, Rhobtb1, Rhod, Rhog, Rin2, Riok3, Riox1, Rmdn3, Rmnd5a, Rmnd5b, Rnase4, Rnasel, Rnd1, Rnd3, Rnf111, Rnf123, Rnf125, Rnf128, Rnf13,
Rnf139, Rnf141, Rnf144b, Rnf145, Rnf169, Rnf180, Rnf181, Rnf185, Rnf19a, Rnf19b, Rnf213, Rnf214, Rnf220, Rnf31, Rnf34, Rnf38, Rnf4, Rnf41, Rnf44, Rnf6, Rnh1, Ro60, Rock1, Rock2, Rpap1,
Rpf2, Rpl4, Rpl6, Rpl7, Rplp0, Rprd1b, Rps5, Rps6ka3, Rps6kb1, Rpusd2, Rrbp1, Rreb1, Rrm1, Rsbn1l, Rspry1, Rtcb, Rtkn, Rtn3, Rtn4, Rtp4, Runx1, Rusc2, Rxra, Rxylt1, Rybp,
S100a10, S1pr2, S2bpcox16, Saa2, Sac3d1, Sacm1l, Sacs, Safb2, Sall1, Samd4b, Samhd1, Samtor, Sap130, Sap30bp, Sar1a, Sar1b, Sardh, Sbno1, Sc5d, Scaf8, Scamp1, Scamp2, Scamp3, Scap, Scarb1,
Scd1, Scfd1, Scp2, Scpep1, Scx, Scyl3, Sdc1, Sdc2, Sdc3, Sdc4, Sdcbp, Sdha, Sdhc, Sds, Sec13, Sec14l2, Sec16a, Sec16b, Sec22b, Sec23a, Sec24a, Sec31a, Sec62, Sel1l, Sel1l3,
Selenof, Selenoi, Selplg, Sema4d, Sema4g, Senp5, Sephs2, Septin2, Septin7, Serbp1, Serinc1, Serinc3, Serinc5, Serpina3n, Serpina6, Serpinc1, Serpind1, Serping1, Setd1a, Setd1b, Setd2, Setd5, Sf1, Sf3b1, Sf3b3,
Sfmbt1, Sft2d1rt, Sfxn1, Sgk2, Sgk3, Sgms1, Sgms2, Sgpp1, Sgtb, Sh2b3, Sh3gl1, Sh3glb1, Sh3pxd2a, Sh3rf1, Shank2, Shmt1, Shmt2, Shprh, Shtn1, Siae, Sidt2, Siglec1, Sik1, Sik3, Sil1,
Sin3a, Sipa1l2, Sirpa, Ski, Skil, Skp1, Slc10a5, Slc11a2, Slc12a6, Slc12a7, Slc13a3, Slc15a3, Slc15a4, Slc16a10, Slc16a2, Slc17a2, Slc19a2, Slc1a2, Slc20a2, Slc22a1, Slc22a15, Slc22a23, Slc22a5, Slc25a10, Slc25a13,
Slc25a15, Slc25a16, Slc25a25, Slc25a30, Slc25a42, Slc25a44, Slc25a47, Slc25a48, Slc25a51, Slc26a1, Slc27a2, Slc27a4, Slc29a1, Slc2a2, Slc30a1, Slc30a4, Slc30a7, Slc31a1, Slc31a2, Slc33a2, Slc35a3, Slc35d1, Slc35e2, Slc35f6, Slc35g1,
Slc36a1, Slc36a4, Slc37a2, Slc37a4, Slc38a10, Slc38a2, Slc38a4, Slc38a7, Slc38a9, Slc39a1, Slc39a13, Slc39a14, Slc39a7, Slc3a1, Slc40a1, Slc43a2, Slc44a1, Slc45a4, Slc49a4, Slc4a4, Slc5a3, Slc61a1, Slc66a2, Slc6a6, Slc6a9,
Slc71a2, Slc72a1, Slc7a1, Slc7a2, Slc7a8, Slc8a1, Slc9a8, Slco2a1, Slfn5, Slk, Smad1, Smad4, Smad5, Smarca2, Smarca4, Smarca5, Smarcc2, Smarcd1, Smc2, Smchd1, Smg1, Smg7, Smim12, Smim15, Smim22,
Smlr1, Smpd2, Smpd3, Sms, Smu1, Smurf1, Snapin, Snd1, Sned1, Snrk, Snrnp200, Snrpb, Snx10, Snx14, Snx16, Snx17, Snx3, Snx5, Snx6, Soat1, Socs7, Son, Sord, Sort1, Sos1,
Sos2, Sox5, Sp1, Sp4, Spaca6, Spag9, Spast, Spats2l, Spdl1, Spen, Sphk2, Spi1, Spns1, Spop, Spopl, Spp1, Spr, Spred1, Spry2, Spry4, Spryd3, Spsb2, Sptan1, Sptbn1, Sptbn2,
Sptlc1, Sptlc2, Spty2d1, Sqor, Sqstm1, Srd5a1, Srebf1, Srek1, Srgap2, Srgn, Srm, Srpra, Srr, Srrm2, Srsf1, Srsf11, Srsf3, Srsf4, Ssr1, Ssr2, Ssr3, Ssrp1, St13, St3gal1, St3gal4,
St3gal5, St8sia4, Stab1, Stag1, Stag2, Stam, Stard10, Stard4, Stard7, Stard8, Stat1, Stat2, Stat6, Stau1, Stau2, Steap4, Stim2, Stk10, Stk38, Ston1, Stra6l, Strap, Strn, Strn3, Stt3a,
Stub1, Stx12, Stx5a, Stxbp1, Stxbp2, Stxbp5, Sub1, Suclg1, Suco, Sulf2, Sun1, Sun2, Supt16, Supt6, Surf4, Susd6, Suz12, Svil, Swi5, Syde2, Syne3, Synj1, Synrg, Syvn1, Tada1,
Taf15, Taf2, Taf3, Tagln2, Taldo1, Tanc1, Tango6, Taok1, Taok3, Tap1, Tasor, Tasor2, Tax1bp1, Tbc1d10b, Tbc1d20, Tbc1d22b, Tbc1d4, Tbcb, Tbcd, Tbck, Tbk1, Tbpl1, Tcaim, Tcea1, Tcerg1,
Tcf20, Tcf25, Tcf7l1, Tcf7l2, Tcirg1, Tcn2, Tcp1, Tcp11l1, Tcp11l2, Tdo2, Tdrd7, Tent5a, Tep1, Tet2, Tet3, Tex10, Tex2, Tfam, Tfcp2, Tfdp1, Tfeb, Tfr2, Tgds, Tgfbi, Tgfbr3,
Tgfbrap1, Tgm2, Tgoln1, Thbd, Thnsl2, Thoc2, Thoc5, Thpo, Thrsp, Timm17b, Tinf2, Tiprl, Tirap, Tjp1, Tkfc, Tkt, Tlcd2, Tle4, Tlk2, Tln1, Tlr4, Tm4sf4, Tm7sf3, Tm9sf2, Tm9sf3,
Tmbim6, Tmcc1, Tmco6, Tmed1, Tmed5, Tmed7, Tmed8, Tmem106b, Tmem109, Tmem120a, Tmem128, Tmem135, Tmem161a, Tmem161b, Tmem164, Tmem167, Tmem168, Tmem170b, Tmem179b, Tmem205, Tmem214, Tmem229b, Tmem248, Tmem260, Tmem33,
Tmem38b, Tmem41a, Tmem59, Tmem63b, Tmem86a, Tmem86b, Tmem87b, Tmem94, Tmem97, Tmf1, Tmpo, Tmprss6, Tmtc3, Tnfaip1, Tnfaip3, Tnfrsf11a, Tnfrsf1a, Tnfsf10, Tnks, Tnks2, Tnpo1, Tnpo2, Tnrc6a, Tnrc6b, Tnrc6c,
Tns1, Tns2, Tns3, Tob1, Tob2, Togaram1, Tollip, Tomm20, Tomm6, Tomm70a, Top2a, Top2b, Topbp1, Topors, Tor1aip1, Tor1aip2, Tor3a, Tor4a, Tpcn2, Tpm3-rs7, Tpm4, Tpp1, Tpr, Tpst2, Tra2a,
Trabd, Traf3, Tram1, Trappc11, Trappc14, Trappc2b, Trem2, Trex1, Trf, Trib1, Trim2, Trim25, Trim30a, Trim33, Trim34a, Trim39, Trio, Trip11, Trip12, Trmt6, Trmt61a, Trnt1, Trp53inp1, Trp53inp2, Trpm7,
Tsc1, Tsc2, Tsc22d3, Tsku, Tsn, Tspan14, Tspan31, Tsr1, Tst, Ttc14, Ttc17, Ttc23, Ttc39b, Ttc39c, Ttc7, Ttll4, Ttpa, Ttr, Ttyh2, Tuba1c, Tuba4a, Tubb2a, Tubb6, Tubgcp2, Tut4,
Twf1, Txn2, Txndc11, Txndc15, Txndc5, Txnip, Txnl1, Txnrd1, Tyw2, U2surp, Uba6, Ubac1, Ubap2, Ubap2l, Ubc, Ube2b, Ube2f, Ube2g2, Ube2k, Ube2o, Ube2q1, Ube3a, Ube3c, Ube4b, Ubfd1,
Ubn1, Ubn2, Ubqln1, Ubqln4, Ubr2, Ubr3, Ubr4, Ubr5, Ubtd1, Ubtf, Ubxn4, Ufd1, Ugcg, Ugdh, Ugt1a7c, Ugt2b1, Ugt2b34, Ugt2b36, Uhmk1, Uhrf2, Unc45a, Unc50, Unc93b1, Uox, Upf1,
Upf2, Upp2, Uqcc4, Uqcrc1, Uqcrc2, Uqcrfs1, Uqcrq, Urah, Uri1, Usb1, Use1, Usf3, Uso1, Usp12, Usp14, Usp18, Usp19, Usp2, Usp25, Usp32, Usp34, Usp37, Usp39, Usp42, Usp47,
Usp9x, Utp25, Utp3, Vac14, Vamp4, Vapa, Vapb, Vat1, Vcl, Vcpip1, Vdac2, Vezt, Vim, Vkorc1, Vma21, Vmp1, Vps13b, Vps13c, Vps13d, Vps26a, Vps35, Vps4b, Vps54, Vrk2, Vtn,
Wac, Wapl, Wasf2, Washc5, Wasl, Wbp11, Wbp1l, Wdfy2, Wdfy3, Wdfy4, Wdr11, Wdr26, Wdr33, Wdr36, Wdr37, Wdr43, Wdr6, Wdr82, Wdtc1, Wee1, Wrap73, Wrn, Wsb1, Wwox, Xbp1,
Xdh, Xiap, Xndc1, Xpo6, Xpo7, Xpot, Xpr1, Xrn1, Xrn2, Yap1, Yif1b, Yipf5, Yod1, Ypel5, Ythdf1, Ythdf3, Ywhae, Ywhag, Ywhah, Ywhaz, Yy1, Zbed6, Zbp1, Zbtb11, Zbtb20,
Zbtb21, Zbtb34, Zbtb39, Zbtb42, Zbtb7a, Zc3h12a, Zc3h13, Zcchc14, Zcchc2, Zdhhc16, Zdhhc17, Zdhhc20, Zdhhc7, Zfand4, Zfand5, Zfc3h1, Zfhx3, Zfp106, Zfp148, Zfp207, Zfp236, Zfp275, Zfp281, Zfp292, Zfp326,
Zfp36, Zfp362, Zfp36l1, Zfp36l2, Zfp445, Zfp46, Zfp568, Zfp592, Zfp597, Zfp609, Zfp644, Zfp652, Zfp655, Zfp689, Zfp710, Zfp715, Zfp738, Zfp787, Zfp866, Zfp871, Zfr, Zfyve21, Zfyve9, Zgrf1, Zhx1,
Zhx3, Zmiz1, Zmym2, Zmym4, Znfx1, Znrf2, Zranb3, Zw10, Zwint, Zyg11b, Zyx, Zzef1

Targets supported by HITS-CLIP, qCLASH (32):
Ecpas Sec24c Kdm5b Wnk1 Xylb Rapgef1 Ap5z1 Mapk1 Ddx56 Srpk1 Wdr3 Knop1 Abcf2 Gmfb Egr1 Dvl2 Immt Tm9sf1 Sppl2a Eif3l Pias4 Mdn1 Mink1 Gstt3 Ldlr
Cdk6 Atp5po Prpf19 Phip Gns Ehmt1 Nfe2l1

Targets supported by qCLASH (25):
Med17, Ubash3a, Actg1, Rnf186, Pfn1, Ltb, Poldip2, Xpnpep1, mt-Nd4, Lrp10, Slx4, Zc3h15, Mtmr14, Tmem101, Creld2, Phgdh, Kdm5c, Wdr1, mt-Nd4l, Bcat1, Scd2, Chpf2, Zfp747, Synj2, Rps25
